HP_JUVENILE_IDIOPATHIC_ARTHRITIS
Homo sapiens, MSigDB 2026.2.Hs, Human Phenotype Ontology

Juvenile idiopathic arthritis. Juvenile idiopathic arthritis (JIA) is comprised of a heterogeneous group of several disease subtypes that are characterized by the onset of arthritis before the age of 16 years and has symptoms lasting at least 6 weeks. [PMID:21218014, PMID:25903287]

Exact source: HP:0005681

Members (8):
DCLRE1C STAT5B HLA-DRB1 SOX17 IL6 LACC1 ACP5 MIF
